Mesomelia
Homo sapiens, Harmonizome dataset DisGeNET Gene-Disease Associations

Shortening of the middle parts of the limbs (forearm and lower leg) in relation to the upper and terminal segments. (Human Phenotype Ontology, HP_0003027)

Link: https://www.disgenet.org/browser/0/1/0/C0549306
Set type: disease
Association: gene-disease associations curated from genetic association studies
Measurement: genetic association by data aggregation from genome-wide association and other genetic association studies

Genes (25):
SIK3 TRIP11 NOTCH2 SHH CREB3L1 NEK1 FGFR3 GPC6 DVL1 IFT80 EIF4A3 NXN ACAN TBX15 DHCR7 PTH1R TONSL CILK1 LBR WNT5A WDR35 DONSON ROR2 SHOX DVL3
